Organism: Homo sapiens
Source: ChEA3 tissue library, all tissues
Content: genes co-expressed with the factor in samples of this tissue

Co-expressed genes (300):
HES4, CTD-2218G20.1, RPSAP73, RP11-290L7.5, TTYH1, RPS15AP38, DELEC1, AC007365.4, NUAK2, FGFBP3, SOX3, CTB-50L17.2, SOX2, RPS15AP40, RP11-507E23.1, FABP7, RPL13AP2, WDR87, MAB21L3, SOX1, MIR9-1HG, RPL17P25, CTC-425K20.1, AC018638.1, RP11-94D20.1,
RPL3P4, L3MBTL2, RP11-195C7.2, RPL27AP8, RPS3AP42, EFS, RP11-542C16.2, NTRK2, ANKRD20A1, GGTLC5P, RP11-631M6.2, PEA15, SEMA5B, OR7E117P, PKIG, RP11-53I6.1, RPL36AP39, RACK1, RPL13P, RPRML, AC069154.4, NKAIN4, RPL13, DALRD3, ARMCX7P,
CTD-2086L14.1, CTRC, ZIM3, RPL7P9, IRAK1BP1, RP11-321C24.4, RPL6P21, RPL17P37, RPL5P4, FEZF2, PRDM13, SAT2, CRB2, RPS27P25, RP11-383G10.3, CRYBA4, PGM5P2, BOC, GNRHR2, CTB-63M22.1, RPS15AP11, AF277315.13, RP11-760D2.13, RPS27P14, COPS9,
SOX21, TMEM121, TOP3BP1, RP11-312A15.3, RPL6P25, RP11-573G6.2, F8A1, RPL17P22, DYNC2I1, PDCL3P6, RP11-107F6.4, ECI1, RPS29, IRX1, RPS20P24, CENPV, RP11-494M8.1, RP11-306I1.1, RPL38P3, CEP104, MEX3A, RP11-20O24.4, RP11-325O24.5, ZSCAN18, RP13-15M17.1,
LPAL2, CTSL3P, SOX9, AC017079.4, RPS23P1, FAM171A1, RPL13AP, AC005786.3, AC093826.1, RP11-67P15.1, RP11-624L12.1, RPL7AP73, RP11-61F5.1, RPS24P17, RPS15AP12, RP11-328L11.1, CTD-2550O8.7, VWA5B1, CTC-209L16.1, RPL37A, KB-1247B1.1, POU3F4, RP11-283C24.2, BRSK2, DENND6B,
RPS15A, TMSB15A, RP11-983G14.3, RPS7P6, SMOC1, RPS19, RPL17P41, RP4-535B20.2, CTC-479C5.11, SRGAP3, NR2F1, SIX3, RP3-486D24.1, RPS27P20, RP11-9D8.1, RPS23P5, RP11-54D18.2, RPS18, KCNN1, CTA-276O3.4, PCGF2, AC093106.6, RPL36AP43, FAM131B, RP11-255I10.1,
RGS20, PDCD7, RP3-472M2.2, RP11-216N21.2, SP8, TSPAN18, CCDC74A, RASSF10, DIO3, DZIP1, DTX4, BNIP3P1, ZIC1, ZNF589, RP11-77O7.1, RPL17, RP11-366M4.17, AP000568.2, FZD3, CHCHD6, RP5-878I13.1, DDAH2, RPS15AP18, RPS2P35, RPS10P3,
RP11-296O14.1, RAX, PRDM16, RP11-229A12.2, AL691477.1, RP11-553E24.1, RP11-122G18.7, PCDHB9, GSTZ1, RPL17P20, LENG9, DIPK1C, AC079767.3, RPSAP55, AL022237.3, RPS24P13, AL132640.1, HSPA1A, RP11-1084A12.1, RPL37P6, RPS8P10, DLK1, RPL21P120, RPS10, PGP,
RPL7P27, AC008753.3, RP1-52D1.1, RP11-83M16.1, RTL8C, RPL13P2, RND2, AC017080.1, RPL6P30, PTN, RP11-165H4.2, RPL13AP5, RAD51D, ANKRD26, PIR, FO538757.1, ZNF516, RPS7P1, RP11-397E7.1, RP13-585F24.1, RPSAP69, POMT2, POU3F3, LYLDT1, RPL34P26,
RPL17P26, RPS10P16, RPL3P11, RP11-1072C15.1, ID4, HSP90AA1, RPL36AP10, RP11-563H6.1, AC012454.4, METRN, RPL13AP7, DYNLT2B, RPL22P11, RPS16P9, RPL7P19, IGF2BP2, HDIP1, RPS24, TSPAN11, RP11-692M12.5, HNRNPA1P40, MASP1, OFD1, CFAP36, RP11-144L1.8,
HES6, RPS23P2, SPP2, RPS24P6, H3P6, RP4-575N6.2, FAM171A2, CNTFR, RP11-339B9.1, RPAIN, H3P36, PTRHD1, EMC6, CTD-2270N23.1, RP11-364M6.1, H3P12, RPS2P48, NICOL1, CTD-2287O16.1, RP11-168A11.4, CTD-2073O6.1, RP11-8P13.1, EEF1A1P41, AC012671.2, TMPRSS7,
CTD-2013N17.1, BTBD17, RPS2P2, RP11-324J13.1, COX7C, RPL12P17, AC125238.2, RP11-384C12.1, AC092933.4, AC127070.1, SPACA6, OR7E125P, RPL36A, DCAF12L2, PPDPF, RP11-365O16.1, MMAB, RP11-496H15.2, CTB-159G17.3, NAT14, INTS15, RP11-156G14.6, RP1-276J11.2, TSPAN31, RPS11

Transcription factor: HES5 (hes family bHLH transcription factor 5)
